# long qt syndrome

Organism: Homo sapiens
Source: Enrichr library OMIM Expanded
Set type: genes associated with a disease
Resource: http://www.omim.org/downloads

Genes (88):
ADCY1 ADCY2 ADCY5 ADORA2A ADRB2 AHR AIP AKAP13 ALG10 ANK2 APC ARHGEF4 ARNT AXIN2 BUB1 CACNA1C CAV1 CAV3 CCND1 CDK1 CDX2 CEBPA CGA CREB1 CREBBP
CRHR1 CSNK2A1 CSNK2A2 CTBP1 CTNNB1 CXCR2 DRD1 DRD2 EGFR EP300 FOS FUS GIPC1 GNAI2 GNAQ GNAS GTF2B HDAC2 HMGA2 HNF1A HNF1B HNF4A HSP90AA1 IGF1R IQGAP1
JAK1 JAK2 KCNE1 KCNE2 KCNH2 KCNJ2 KCNQ1 KPNA2 LHB LHCGR MEN1 NCOR2 NFKB1 NHERF1 NR2F1 OPRD1 PIK3R1 PLAG1 POU2F1 PPARA PPP2CA PRKACA PTGIR PTK2 PTPN13
PTPRK PTPRU RELA RGS18 SCN4B SCN5A SMAD1 STAT3 TFAP2A THRA TSHB TSHR VIPR1
